Organism: Homo sapiens
Source: ChEA3 tissue library, pancreas
Content: genes co-expressed with the factor in samples of this tissue

Co-expressed genes (300):
ADAM32, MYLK3, PEAK1, FAM228B, INTU, HTN1, TMEM212, EPPIN, POTEC, ASTN2, CCDC122, CCDC169, FBXO15, ASB3, FRK, RASEF, NOPCHAP1, FSIP2, KPNA5, SULT1B1, TBC1D32, EPB41L4A, FCRL5, CFAP69, RPAP2,
CCDC90B, TMEM182, MTRFR, SFT2D2, RDH16, KIAA1328, HLA-V, RP1-76C18.1, ODF2L, BCAS3, LDHAL6CP, WDPCP, RP11-307A17.2, SLFN12L, FTO, AP002962.1, FAM221A, CLN5, CA5A, ZNF37BP, ADAMTSL3, GRM6, C4orf36, CFAP74, RPS6KA5,
HLA-DQA1, ZBTB8B, SPTLC3, TMEM45A, RNASE10, ZSCAN30, IQCF3, GRAMD4P3, SPP2, CACNB4, ZNF611, RP11-124L9.2, CHST12, TPRXL, CYSLTR1, EFHC1, CCDC30, ADGRD2, MRPS5, NEDD4, GOLGA2P5, MIPOL1, KYNU, HELB, ACOT11,
CICP27, KCNV1, IGHVII-30-43, C2CD3, MAB21L3, SAG, PCDHA4, TBC1D8B, EFCAB6, NADSYN1, POU2AF1, SPEF2, MYO15A, REXO1L1P, GYG2P1, NBPF9, PRSS40A, CDKL5, PPP5D1P, KIF6, KIR3DX1, TRIM73, XRCC2, CSPG4P12, PARP15,
HINFP, LCLAT1, CATSPERG, ABCA9, SLC22A25, KLRD1, TMC2, NIBAN3, KCNG4, SHISA9, TPH2, SMG1P7, SLC27A5, USP8, ZNF385C, SLC24A4, PIGL, ALPK1, ZC3H11D, DDHD1, FBXW12, ZNF37A, HTRA4, NXNL2, SFXN2,
FGF13, STARD9, ACBD7, RP5-1000K24.2, PABIR3, SLC35E3, ZNF506, CTCFL, ABCA13, OLA1P3, RNFT2, SRD5A1, CCL16, MORC4, PGBD2, CYP4F8, ZNF519, CRYBB2P1, SPN, KIAA2012, RP11-153M7.3, NTRK3, CCDC180, INO80C, ZNF562,
BORCS8, ZNF445, WTIP, RP11-455G16.1, CASP10, CFLAR, TOGARAM2, MTO1, TIGD1, ASPA, PUS7L, GTF2IP7, LILRB4, ZNF814, SLC2A5, ZNF26, AMDHD1, CYB5R5, PDE6A, TEX9, SLC22A20P, ZNF556, FER1L5, GOSR1, C5AR2,
AP4S1, CCDC125, ACSF3, ZKSCAN3, RBM28, C4BPB, IL12RB1, KCNB1, GLIPR1L2, ARHGAP22, CLK3, CPN2, SMAD2, USHBP1, EFCAB12, PACRGL, LINC02898, ACSM2A, ANKLE1, RAD51D, ARL17A, KLHL33, CROCCP2, FAM241A, HNRNPA1P54,
GSTM2, TPCN2, MGAT4C, RP11-749H20.3, ZNF793, ALOX12P2, MCF2L2, CHRNA7, NRDE2, BLOC1S6, ZNF383, LRRC57, PRDM7, KCNE1, MS4A4E, GK5, ZNF665, KRT42P, CFAP92, CCDC27, ALG11, APOL4, AKR1B15, RGR, TFPI,
STK33, C12orf76, C2orf81, ZC3H12D, KCTD19, NUBPL, CTD-3088G3.8, CDH8, DNAH17, AC017081.1, AC017081.3, INSL6, CFAP97D1, TRPV3, NANOG, ZNF891, SIGLEC10, LILRB5, POLR1HASP, ATP9B, GALR1, GTF2IRD2, CASP16P, PLEKHD1, WFDC1,
PGM5P2, GOLGA8R, ERVW-1, OR14C36, SRARP, PEX26, ACSM2B, SLC14A2, RP11-111M22.2, RP11-169L17.3, FCAR, RP11-10O17.1, DCDC1, TSPAN10, FAM227A, CEP89, TBC1D29P, IGFL4, USP33, ABCA6, HEMK1, TTC34, CYP3A5, TCF23, ORC4,
TCEANC2, NME7, ADGRE2, AL023806.1, GABPB2, CRX, CFAP54, STRC, IYD, PRSS27, TRAPPC12, SLCO1A2, MROH7, HLA-L, GOLGA6L22, SZT2, RP11-526A4.1, SFTPB, ZNF470, ZNF788P, OR7E94P, DNAAF4, RP11-1023L17.2, ZNF200, RP11-726G1.1

Transcription factor: ZNF471 (zinc finger protein 471)
